Organism: Drosophila melanogaster
Source: Alliance of Genome Resources disease annotations
Evidence codes: IEA electronic annotation

Associated genes (1):
- Dip-C (Dipeptidase C): implicated via orthology, IEA based on PEPD (Hsa)

Disease: prolidase deficiency
An amino acid metabolic disorder characterized by massive imidodipeptiduria, chronic and slowly healing ulcerations, recurrent infections, dysmorphic facial features, variable cognitive impairment, splenomegaly, and lack of or reduced prolidase activity that has material basis in homozygous or compound heterozygous mutation in the PEPD gene on chromosome 19q13.11.
Identifier: DOID:0111540
Synonyms: hyperimidodipeptiduria; hyperimidodipeptidurias; imidodipeptidase deficiency; peptidase deficiency; prolidase deficiencies
Parent terms: is a autosomal recessive disease; is a Skin Abnormalities; is a Genetic Skin Diseases; is a Multiple Abnormalities; is a amino acid metabolic disorder
